ZNF609
Homo sapiens, miEAA, NPInter mature

microRNAs (3):
- hsa-miR-615-3p
- hsa-miR-30d-3p
- hsa-miR-218-1-3p
